Organism: Homo sapiens
Source: Enrichr library lncHUB lncRNA Co-Expression
Set type: genes whose expression correlates most with the named gene across public RNA-seq samples
Resource: https://amp.pharm.mssm.edu/lnchub/

Genes (100):
- TEX50 (testis expressed 50)
- ANAPC11 (anaphase promoting complex subunit 11)
- DNLZ (DNL-type zinc finger)
- OR2M7 (olfactory receptor family 2 subfamily M member 7)
- P2RY11 (purinergic receptor P2Y11)
- OR4K13 (olfactory receptor family 4 subfamily K member 13)
- OR2J1 (olfactory receptor family 2 subfamily J member 1)
- ELOB (elongin B)
- EXOSC4 (exosome component 4)
- LSM8 (LSM8 homolog, U6 small nuclear RNA associated)
- LSMEM1 (leucine rich single-pass membrane protein 1)
- FAM174C (family with sequence similarity 174 member C)
- ZFAND2B (zinc finger AN1-type containing 2B)
- OR2M5 (olfactory receptor family 2 subfamily M member 5)
- BUD31 (BUD31 spliceosome associated protein)
- ETFB (electron transfer flavoprotein subunit beta)
- OR14J1 (olfactory receptor family 14 subfamily J member 1)
- BOLA2-SMG1P6 (BOLA2-SMG1P6 readthrough)
- LRTM3 (leucine rich repeat transmembrane protein 3)
- OR4K14 (olfactory receptor family 4 subfamily K member 14)
- OR5B3 (olfactory receptor family 5 subfamily B member 3)
- OR6Y1 (olfactory receptor family 6 subfamily Y member 1)
- OR4C13 (olfactory receptor family 4 subfamily C member 13)
- POGLUT3 (protein O-glucosyltransferase 3)
- OR10G3 (olfactory receptor family 10 subfamily G member 3)
- OR10J5 (olfactory receptor family 10 subfamily J member 5)
- OR4K5 (olfactory receptor family 4 subfamily K member 5)
- BRICD5 (BRICHOS domain containing 5)
- ROMO1 (reactive oxygen species modulator 1)
- OR4C3 (olfactory receptor family 4 subfamily C member 3)
- TAS2R39 (taste 2 receptor member 39)
- OR51V1 (olfactory receptor family 51 subfamily V member 1)
- B9D1 (B9 domain containing 1)
- CAGE1 (cancer antigen 1)
- OR9Q2 (olfactory receptor family 9 subfamily Q member 2)
- UBTFL1 (upstream binding transcription factor like 1)
- MGAT4D (MGAT4 family member D)
- OR10C1 (olfactory receptor family 10 subfamily C member 1)
- NDUFAF8 (NADH:ubiquinone oxidoreductase complex assembly factor 8)
- DEFB121 (defensin beta 121)
- MAGIX (MAGI family member, X-linked)
- RPL21 (ribosomal protein L21)
- HMCN2 (hemicentin 2)
- ZNHIT1 (zinc finger HIT-type containing 1)
- DEFB116 (defensin beta 116)
- SPACDR (sperm acrosome developmental regulator)
- OR5L2 (olfactory receptor family 5 subfamily L member 2)
- TAAR2 (trace amine associated receptor 2)
- TZMP1 (transition zone microprotein 1)
- ZIM3 (zinc finger imprinted 3)
- NDUFA11 (NADH:ubiquinone oxidoreductase subunit A11)
- SH2D7 (SH2 domain containing 7)
- ZNF593 (zinc finger protein 593)
- CCDC167 (coiled-coil domain containing 167)
- PSMG3 (proteasome assembly chaperone 3)
- KRTAP27-1 (keratin associated protein 27-1)
- UFSP1 (UFM1 specific peptidase 1)
- FHL5 (four and a half LIM domains 5)
- URM1 (ubiquitin related modifier 1)
- SWI5 (SWI5 homologous recombination repair protein)
- MCMDC2 (minichromosome maintenance domain containing 2)
- OR4S1 (olfactory receptor family 4 subfamily S member 1)
- CLDND2 (claudin domain containing 2)
- C6orf52 (chromosome 6 open reading frame 52)
- OR2AP1 (olfactory receptor family 2 subfamily AP member 1)
- ETV2 (ETS variant transcription factor 2)
- POLR2J (RNA polymerase II subunit J)
- TSTD3P (thiosulfate sulfurtransferase like domain containing 3, pseudogene)
- OR12D3 (olfactory receptor family 12 subfamily D member 3)
- OR5D13 (olfactory receptor family 5 subfamily D member 13)
- COPS9 (COP9 signalosome subunit 9)
- PGP (phosphoglycolate phosphatase)
- LSMEM2 (leucine rich single-pass membrane protein 2)
- TMA7 (translation machinery associated 7 homolog)
- GFER (growth factor, augmenter of liver regeneration)
- MRM3 (mitochondrial rRNA methyltransferase 3)
- FIS1 (fission, mitochondrial 1)
- OR2T1 (olfactory receptor family 2 subfamily T member 1)
- OR10G8 (olfactory receptor family 10 subfamily G member 8)
- NLRP13 (NLR family pyrin domain containing 13)
- LAMTOR4 (late endosomal/lysosomal adaptor, MAPK and MTOR activator 4)
- OR51D1 (olfactory receptor family 51 subfamily D member 1)
- DPM3 (dolichyl-phosphate mannosyltransferase subunit 3, regulatory)
- MRPL28 (mitochondrial ribosomal protein L28)
- CCDC107 (coiled-coil domain containing 107)
- OR10G7 (olfactory receptor family 10 subfamily G member 7)
- OR4C5 (olfactory receptor family 4 subfamily C member 5)
- OR4D10 (olfactory receptor family 4 subfamily D member 10)
- TSR3 (TSR3 ribosome maturation factor)
- SLC36A3 (solute carrier family 36 member 3)
- FDX2 (ferredoxin 2)
- ENDOG (endonuclease G)
- OR1A1 (olfactory receptor family 1 subfamily A member 1)
- CTU2 (cytosolic thiouridylase subunit 2)
- PMFBP1 (polyamine modulated factor 1 binding protein 1)
- SPATA45 (spermatogenesis associated 45)
- OR4C46 (olfactory receptor family 4 subfamily C member 46)
- MVD (mevalonate diphosphate decarboxylase)
- MBLAC1 (metallo-beta-lactamase domain containing 1)
- PTCD1 (pentatricopeptide repeat domain 1)

Gene list: LINC02493
